Organism: Rattus norvegicus
Source: miEAA, GO Annotations indirect mature

microRNAs (1):
- rno-miR-1-3p

microRNA set: protein carrier chaperone (GO:0140597)
